Organism: Macaca mulatta
Source: Gene Ontology annotations
Aspect: biological process
Evidence codes: IEA electronic annotation

Genes annotated directly: involved in, IEA (10):
DDX21 DDX23 MRE11 NBN NFAT5 PRIMPOL RAD50 RAD54L2 SIRT7 SRPK2

GO term: R-loop processing
A DNA metabolic process that results in the disassembly of R-loops. R-loops are three-stranded nucleic acid structures consisitng of an RNA:DNA heteroduplex and a looped-out non-template strand. Aberrant formation and persistence of R-loops block transcription elongation and cause DNA damage. Mechanisms that resolve R-loops are essential for genome stability.
Identifier: GO:0062176
Synonyms: R-loop disassembly
Parent terms: is a chromatin remodeling
